Organism: Sus scrofa
Source: Gene Ontology annotations
Aspect: biological process
Evidence codes: IBA biological aspect of ancestor; IEA electronic annotation

Genes annotated directly: involved in, IEA (11):
CD274, DLG5, FOXJ1, FOXP3, GLMN, GPNMB, HAVCR2, PDCD1LG2, PTPN11, VSIG4, VTCN1

Genes annotated directly: involved in, IBA (5):
PLA2G2D, PLA2G5, PLA2G2F, ARG1, PLA2G2A

Further genes annotated to more specific terms (10):
- A0A8W4FF84
- ARG2 (arginase 2)
- IHH (Indian hedgehog signaling molecule)
- LAPTM5 (lysosomal protein transmembrane 5)
- LGALS9 (galectin 9)
- PRKAR1A (protein kinase cAMP-dependent type I regulatory subunit alpha)
- RC3H1 (ring finger and CCCH-type domains 1)
- SCRIB (scribble planar cell polarity protein)
- TMEM131L (transmembrane 131 like)
- ZBTB7B (zinc finger and BTB domain containing 7B)

GO term: negative regulation of T cell proliferation
Any process that stops, prevents or reduces the rate or extent of T cell proliferation.
Identifier: GO:0042130
Synonyms: down regulation of T cell proliferation; down-regulation of T cell proliferation; downregulation of T cell proliferation; negative regulation of T lymphocyte proliferation; negative regulation of T-cell proliferation; negative regulation of T-lymphocyte proliferation
Parent terms: is a regulation of T cell proliferation; is a negative regulation of lymphocyte proliferation; is a negative regulation of T cell activation
Regulates: negatively regulates T cell proliferation
Child terms with annotated genes: negative regulation of immature T cell proliferation (2); negative regulation of activated T cell proliferation (5); negative regulation of alpha-beta T cell proliferation (5)
